FOSB (FosB proto-oncogene, AP-1 transcription factor subunit) (part 1 of 2)
Homo sapiens, GTRD 20.06

Method: at least one ChIP-seq meta-cluster of the factor in the promoter, -1000 to +100 bp from the transcription start site

Bound genes (3905):
AAGAB, ABCA1, ABCA10, ABCA15P, ABCB9, ABCC3, ABCE1, ABCF1, ABCG1, ABHD12, ABHD16A, ABI3, ABITRAM, ABL2, ABT1, AC000068.2, AC002310.4, AC002384.1, AC003043.1, AC003092.1, AC004233.1, AC004233.2, AC004471.1, AC004817.3, AC004832.4,
AC004832.5, AC005154.4, AC005180.2, AC005229.4, AC005355.1, AC005523.1, AC005523.2, AC005540.1, AC005759.1, AC005786.2, AC005828.4, AC005828.5, AC005837.4, AC005899.8, AC005912.2, AC006483.2, AC006581.1, AC007383.3, AC007950.2, AC007998.4, AC008073.1, AC008750.5, AC009093.4, AC010205.1, AC010504.1,
AC011601.1, AC012055.1, AC012065.1, AC013403.2, AC013451.2, AC015819.2, AC015912.1, AC016526.4, AC016722.3, AC016831.1, AC018521.3, AC018653.1, AC018761.1, AC019254.1, AC019254.2, AC019349.1, AC020658.5, AC021192.1, AC021231.1, AC021422.1, AC021491.4, AC022034.4, AC022146.2, AC022182.1, AC022364.1,
AC022509.4, AC023051.1, AC026124.2, AC026401.2, AC026803.2, AC027335.1, AC027801.3, AC034102.3, AC034102.6, AC034102.7, AC040914.1, AC044839.2, AC044849.1, AC051619.8, AC051649.1, AC064805.1, AC067817.2, AC068205.1, AC068205.2, AC068234.3, AC068418.1, AC068790.2, AC068790.3, AC069185.1, AC069209.1,
AC069213.1, AC073283.2, AC073333.1, AC073389.1, AC073957.1, AC074029.3, AC078850.2, AC078880.1, AC078880.4, AC079313.2, AC080129.1, AC083801.2, AC087190.1, AC087190.2, AC087289.2, AC087388.1, AC087521.3, AC087623.3, AC090559.2, AC090587.2, AC091053.1, AC091564.6, AC091965.1, AC092067.1, AC092120.1,
AC092143.2, AC092265.1, AC092295.1, AC092747.1, AC092807.1, AC093010.2, AC093152.1, AC093424.1, AC093512.1, AC093591.2, AC093904.1, AC095057.2, AC096920.1, AC096992.2, AC097372.1, AC099541.1, AC099681.2, AC099681.3, AC100791.1, AC100830.2, AC100861.2, AC103591.3, AC104564.3, AC105046.1, AC105105.1,
AC105206.1, AC105415.1, AC106037.3, AC106732.1, AC106739.1, AC108488.2, AC109460.4, AC109597.2, AC112721.2, AC113331.1, AC114489.1, AC114776.1, AC115102.1, AC117383.1, AC121338.1, AC121338.2, AC123595.1, AC123595.2, AC123912.2, AC124276.1, AC124944.1, AC126696.1, AC127002.2, AC127496.5, AC127522.1,
AC135048.3, AC135050.4, AC137735.1, AC138965.2, AC139493.2, AC145285.6, AC243965.2, AC245427.1, AC254633.1, ACAA2, ACAA2P1, ACACB, ACADM, ACADVL, ACAP3, ACIN1, ACOT7, ACP6, ACRBP, ACSL3, ACSM3, ACSS2, ACTB, ACTG1P16, ACTN1,
ACTN4, ACTR1B, ACTR3C, ACVR1, ACVRL1, ACYP2, ADAM19, ADAMTS6, ADAMTSL4, ADAP1, ADAP2, ADAT3, ADCY4, ADCY7, ADCY9, ADD3, ADGRB2, ADGRF5, ADGRG1, ADGRG3, ADIPOR1, ADIPOR2, ADISSP, ADM, ADNP2,
ADORA1, ADRA1D, ADRM1, ADTRP, AEBP1, AF111169.3, AF129075.2, AF213884.3, AFAP1, AFDN, AFF1, AFG2B, AFG3L2, AGAP1, AGAP3, AGBL3, AGO1, AGPAT1, AGPAT4, AGPAT5, AGRN, AHCYL1, AHCYL2, AHI1, AHI1-DT,
AHNAK, AHNAK2, AIF1L, AIFM3, AIMP1, AIRE, AIRIM, AKAP1, AKIRIN2, AKNA, AKR1D1, AKR7A2, AKT3, AL020997.2, AL021578.1, AL031123.2, AL035420.3, AL109741.3, AL118508.2, AL121612.1, AL121890.5, AL121906.1, AL121985.1, AL122034.1, AL133343.1,
AL135910.1, AL136115.1, AL137856.1, AL139161.1, AL139420.2, AL157413.1, AL158817.1, AL160271.2, AL160408.4, AL161638.2, AL161640.1, AL161668.1, AL161734.1, AL161937.1, AL353801.3, AL354892.1, AL354919.1, AL355490.2, AL355994.3, AL358790.1, AL358876.2, AL359636.1, AL359710.1, AL359878.1, AL360268.1,
AL365181.4, AL392046.1, AL392172.1, AL450468.2, AL513314.2, AL583722.1, AL590068.1, AL590666.1, AL590822.1, AL592146.1, AL592164.1, AL606468.1, AL627171.1, AL645608.2, AL645608.8, AL645941.1, AL662844.4, AL691432.2, ALAD, ALDH2, ALDH5A1, ALDOA, ALG12, ALG2, ALKBH3-AS1,
ALKBH8, ALOX12, ALOX5AP, ALOXE3, ALPK2, ALPK2-AS1, AMANZI, AMD1, AMN1, AMN1-AS1, AMOTL1, AMPD2, AMPD3, AMT, AMZ2P1, ANAPC10, ANAPC15, ANAPC7, ANK3, ANKMY1, ANKRD11, ANKRD12, ANKRD17, ANKRD24, ANKRD28,
ANKRD42, ANKRD42-DT, ANKRD46, ANO10, ANO8, ANTXR1, ANXA11, ANXA2, ANXA3, ANXA5, AOPEP, AOX1, AP000640.1, AP000692.2, AP000757.2, AP000769.2, AP000777.2, AP000781.1, AP000894.4, AP001178.3, AP001180.2, AP001267.4, AP001432.1, AP003396.3, AP003419.3,
AP003472.2, AP004609.1, AP005137.2, AP005264.4, AP006621.4, AP1G1, AP1G2-AS1, AP1M1, AP2M1, AP2S1, AP3M2, AP3S2, AP4B1, AP4M1, AP4S1, APBA2, APBB3, APCDD1L, APCDD1L-DT, APLNR, APOBEC3B, APOBEC3C, APOBEC3D, APOBR, APOL2,
APOM, APOO, APTX, AQP1, ARAP1, ARAP3, ARC, ARF1, ARF4, ARG2, ARHGAP10, ARHGAP18, ARHGAP21, ARHGAP25, ARHGAP31-AS1, ARHGAP44, ARHGAP9, ARHGEF18, ARHGEF2, ARHGEF2-AS1, ARHGEF40, ARHGEF6, ARID1A, ARID1B, ARID5B,
ARIH1, ARIH2, ARL14EPL, ARL16, ARMC2, ARNT2, ARPC1A, ARPC2, ARPP19, ARRDC1, ARRDC2, ARVCF, ASAP1, ASB8, ASCC2, ASF1B, ASH2L, ASIC1, ASIC4, ASNS, ASXL1, ATF3, ATF4, ATF5, ATG101,
ATG13, ATG16L2, ATG5, ATG9B, ATN1, ATOSB, ATP10A, ATP11A, ATP1A1, ATP2C1, ATP5MC2, ATP5ME, ATP5MF, ATP5MF-PTCD1, ATP5MK, ATP5PB, ATP6V0A1, ATP6V0D1, ATP6V0D1-DT, ATP6V0D2, ATP6V1A, ATP6V1B1, ATP6V1FP1, ATP6V1G2, ATP6V1G2-DDX39B,
ATP8B3, ATP8B4, ATPAF1, ATPAF2, ATXN2L, AXL, AZGP1, B3GALNT2, B3GAT3, B3GNT6, B4GALT1, B4GALT5, BAALC, BABAM1, BACE2, BACH2, BAG3, BAG6, BAIAP2, BANF1, BANP, BAZ1A-AS1, BBC3, BBOF1, BBS7,
BBS7-DT, BCAN-AS2, BCAR1, BCAR3, BCCIP, BCL2, BCL2A1, BCL2L13, BCL3, BCL6, BCL9L, BCR, BCRP2, BCS1L, BDH1, BDKRB1, BEND6, BEST1, BEST3, BFSP1, BHLHA9, BHLHE40-AS1, BICRA, BIN1, BIRC7,
BLOC1S2, BLOC1S3, BLVRB, BMAL1, BMP1, BNIP3L, BPHL, BRAF, BRD1, BRD2, BRINP2, BROX, BRWD1, BRWD3, BTG3-AS1, BTNL8, BUB3, BUD31, BX539320.1, BYSL, BZW2, C10orf95-AS1, C11orf58, C11orf71, C12orf57,
C14orf93, C16orf46-AS1, C16orf95, C19orf12, C19orf38, C19orf47, C1orf116, C1orf198, C1orf210, C1orf216, C1orf220, C1orf226, C1orf50, C1orf74, C1QTNF6, C2-AS1, C22orf46P, C2CD3, C2CD4D, C2orf92, C3, C3AR1, C3orf86P, C4orf33, C4orf36,
C5AR1, C6orf136, C6orf89, C8orf44, C8orf58, C8orf74, C9orf72, CA11, CA13, CABP1, CACNA1A, CACNG7, CALCOCO1, CALHM3, CALR3, CAMK2B, CAMKK2, CAMTA1, CAMTA2, CAPN1, CAPN1-AS1, CAPN2, CAPN3, CAPNS1, CARD10,
CARD14, CARD6, CARD9, CARS2, CASP8, CASP9, CASS4, CAST, CASTOR3P, CATSPER1, CAV2-DT, CBR3, CBR3-AS1, CBR4, CCDC116, CCDC12, CCDC121, CCDC136, CCDC137P1, CCDC146, CCDC146-AS1, CCDC15, CCDC159, CCDC18, CCDC180,
CCDC28B, CCDC70, CCDC71L, CCDC85C, CCDC88A, CCDC88B, CCDC90B, CCDC91, CCL24, CCL3L3, CCNB3, CCND3, CCNI, CCNJL, CCNL2, CCNYL1, CCR5AS, CCR7, CCRL2, CCSER2, CCT5, CCT6A, CCT6B, CCT6P1, CCT8,
CD151, CD163L1, CD274, CD2AP, CD2BP2, CD320, CD3D, CD40, CD44, CD53, CD55, CD59, CD63, CD68, CD70, CDADC1, CDC14B, CDC34, CDC42BPB, CDC42EP1, CDC42SE1, CDC50A, CDH17, CDHR4, CDK11A,
CDK11B, CDK15, CDK4, CDK5, CDK5RAP2, CDK5RAP3, CDKN2C, CDRT8, CDV3, CDYL, CECR2, CELF1, CELF2, CELF3, CELSR1, CELSR2, CEMP1, CENATAC, CENPT, CEP120, CEP135, CEP164, CEP164P1, CEP192P1, CEP350,
CEP68, CEP85L, CEP95, CERCAM, CERT1, CFAP161, CFAP251, CFAP65-AS1, CFAP68, CFDP1, CFLAR, CFLAR-AS1, CGB2, CHD1, CHD9, CHDH, CHEK2, CHI3L2, CHID1, CHILL1, CHIT1, CHLSN, CHMP3, CHP1, CHPF,
CHPT1, CHRM4, CHRNB4, CHST11, CIAO3, CIB1, CIB4, CIC, CIDECP1, CIMAP1C, CIRBP, CIT, CITED2, CIZ1, CLASP1, CLCF1, CLCN3, CLCN6, CLCNKB, CLDN12, CLDN14, CLDN4, CLDN5, CLDN6, CLDN7,
CLDND1, CLDND1-AS1, CLEC2D, CLEC4OP, CLIC1, CLIC4, CLIP1, CLIP2, CLK1, CLMB, CLMP, CLN3, CLN8, CLNS1A, CLP1, CLPTM1L, CLPX, CLSTN1, CLU, CMC1, CMC2, CMIP, CNDP2, CNEP1R1, CNGA1,
CNIH3, CNKSR1, CNOT12, CNOT2, CNPPD1, CNR2, CNTRL, CNTROB, COG2, COG4, COG5, COL16A1, COL1A1, COL6A1, COLGALT1, COMMD9, COMT, COPA, COPS4, COPS5, COPS6, COQ10B, COQ5, COQ8B, COQ9,
CORIN-AS1, CORO1A, CORO1C, CORO2B, CORO7, COTL1, COXFA4L2, CP, CPA4, CPA6, CPEB1, CPEB1-AS1, CPEB2-DT, CPED1, CPM, CPNE2, CPNE7, CPOX, CPQ, CPSF4, CPT1C, CPVL, CRBN, CREB3L1, CREB3L2,
CREB5, CREBBP, CREBZF, CREG2, CRELD1, CREM, CRK, CRKL, CRPPA-AS1, CRTAP, CRTC3, CRYBB2P1, CRYGN, CRYGS, CRYL1, CRYM, CRYZ, CRYZL1, CSAD, CSDE1, CSF1R, CSF3R, CSMD1, CSNK1A1, CSNK1D,
CSNK1E, CSTF3, CSTF3-DT, CTH, CTIF, CTNNA1, CTNNBIP1, CTNS, CTSB, CTSF, CTSS, CTTN, CTTNBP2, CUEDC1, CUL7, CUX1, CXCL16, CXorf65, CYB5D2, CYB5R1, CYBC1, CYCS, CYFIP1, CYLD-AS1, CYMP,
CYP19A1, CYP2W1, CYP3A4, CYP3A5, CYRIB, CYTH1, CYTH4, CYTOR, CZIB, CZIB-DT, DAAM1, DAB2IP, DAGLA, DAGLB, DANCR, DAXX, DAZAP1, DBNDD1, DCAF8, DCAF8-DT, DCBLD1, DCLRE1B, DCST2, DCSTAMP, DCTN4,
DDB1, DDB2, DDC-AS1, DDI2, DDIT4, DDR1, DDX10, DDX39BP2, DDX3X, DDX46, DDX5, DDX54, DDX59, DEAF1, DEDD, DEDD2, DEFB135, DENND1B, DENND2B, DENND4A, DENR, DGKG, DGKZ, DGUOK, DHDDS,
DHRS13, DHRS3, DHRS9, DHTKD1, DHX29, DIO1, DIP2C, DIRC3, DISC1, DIXDC1, DLEC1, DLEU1-AS1, DLG4, DLG5, DLGAP4-AS1, DLX4, DMAC2L, DMKN, DMXL1, DMXL2, DNAAF3-AS1, DNAAF5, DNAH12, DNAJA3, DNAJB2,
DNAJB4, DNAJB5, DNAJB8, DNAJC16, DNAJC2, DNAJC27, DNAJC27-AS1, DNASE1, DNASE1L1, DNASE1L3, DNM1, DNMT1, DNMT3A, DOCK2, DOCK5, DOCK6, DOCK8, DOLK, DPEP1, DPP9, DPY19L2, DPYSL5, DRD2, DSCAML1, DSCR4,
DSCR8, DSE, DSN1, DSTN, DSTYK, DTNBP1, DTWD1, DUSP1, DUSP10, DUSP13B, DUSP14, DUSP21, DUSP22, DUSP28, DUSP3, DVL2, DXO, DYNC1I2, DYNC1LI2, DYRK3, DYSF, DZIP1L, E2F6, EBI3, EBNA1BP2,
ECE1, ECH1, ECHDC2, ECM1, ECPAS, EDEM1, EDRF1-DT, EEF1A1, EEF1A2, EEF1AKMT3, EEF1B2P6, EEF2, EEF2K, EEPD1, EFCAB14-AS1, EFCAB5, EFHB, EFL1, EFR3A, EGF, EGFL8, EHD1, EHD2, EHF, EIF1AD,
EIF1AX, EIF2B3, EIF3D, EIF3E, EIF3J, EIF3J-DT, EIF3M, EIF4A3, EIF4E, EIF4EBP3, EIF4H, EIF5, EIF6, EIPR1, ELF1, ELK4, ELL2, ELMO2, ELMOD3, ELN-AS1, ELOVL1, ELOVL5, ELOVL7, ELP1, ELP2,
ELP3, EMG1, EMG1-1, EMILIN2, EML2, EML2-AS1, EMP1, ENAH, ENKUR, ENO1, ENO1-AS1, ENO3, ENOSF1, ENSG00000004866, ENSG00000105988, ENSG00000111671, ENSG00000115239, ENSG00000116957, ENSG00000124224, ENSG00000130703, ENSG00000133808, ENSG00000133961, ENSG00000137843, ENSG00000148362, ENSG00000150526,
ENSG00000151067, ENSG00000156273, ENSG00000159216, ENSG00000164393, ENSG00000166848, ENSG00000174840, ENSG00000178636, ENSG00000179342, ENSG00000184220, ENSG00000186184, ENSG00000196295, ENSG00000196605, ENSG00000196826, ENSG00000197099, ENSG00000198106, ENSG00000201533, ENSG00000201581, ENSG00000201628, ENSG00000203804, ENSG00000204060, ENSG00000213026, ENSG00000213172, ENSG00000214145, ENSG00000214161, ENSG00000214439,
ENSG00000214533, ENSG00000214900, ENSG00000215367, ENSG00000216621, ENSG00000217078, ENSG00000217801, ENSG00000220871, ENSG00000223473, ENSG00000223485, ENSG00000223669, ENSG00000223725, ENSG00000223745, ENSG00000224063, ENSG00000224086, ENSG00000224207, ENSG00000224467, ENSG00000224579, ENSG00000224671, ENSG00000224713, ENSG00000224727, ENSG00000225173, ENSG00000225401, ENSG00000225511, ENSG00000225513, ENSG00000225741,
ENSG00000225746, ENSG00000225760, ENSG00000225779, ENSG00000225914, ENSG00000225981, ENSG00000226519, ENSG00000226570, ENSG00000226604, ENSG00000226664, ENSG00000226803, ENSG00000226822, ENSG00000226864, ENSG00000227036, ENSG00000227038, ENSG00000227068, ENSG00000227198, ENSG00000227243, ENSG00000227702, ENSG00000227706, ENSG00000227775, ENSG00000227813, ENSG00000227959, ENSG00000228111, ENSG00000228175, ENSG00000228242,
ENSG00000228393, ENSG00000228420, ENSG00000228667, ENSG00000228918, ENSG00000229143, ENSG00000229559, ENSG00000229666, ENSG00000230138, ENSG00000230140, ENSG00000230287, ENSG00000230310, ENSG00000230385, ENSG00000230731, ENSG00000230821, ENSG00000230834, ENSG00000230882, ENSG00000231034, ENSG00000231169, ENSG00000231471, ENSG00000231747, ENSG00000231909, ENSG00000232022, ENSG00000232117, ENSG00000232118, ENSG00000232725,
ENSG00000232739, ENSG00000232756, ENSG00000232912, ENSG00000232947, ENSG00000233081, ENSG00000233117, ENSG00000233236, ENSG00000233720, ENSG00000233937, ENSG00000234142, ENSG00000234193, ENSG00000234614, ENSG00000234695, ENSG00000234896, ENSG00000234967, ENSG00000235013, ENSG00000235035, ENSG00000235361, ENSG00000235408, ENSG00000235685, ENSG00000236056, ENSG00000236269, ENSG00000236347, ENSG00000236445, ENSG00000236456,
ENSG00000237021, ENSG00000237074, ENSG00000237234, ENSG00000237259, ENSG00000237298, ENSG00000237352, ENSG00000237493, ENSG00000237499, ENSG00000237747, ENSG00000237892, ENSG00000237945, ENSG00000238018, ENSG00000238141, ENSG00000238199, ENSG00000238220, ENSG00000239332, ENSG00000239899, ENSG00000239995, ENSG00000240454, ENSG00000240477, ENSG00000241907, ENSG00000242073, ENSG00000242147, ENSG00000242162, ENSG00000242527,
ENSG00000243193, ENSG00000243243, ENSG00000243280, ENSG00000244036, ENSG00000244039, ENSG00000244167, ENSG00000244619, ENSG00000244879, ENSG00000245059, ENSG00000245904, ENSG00000246851, ENSG00000247199, ENSG00000247311, ENSG00000247317, ENSG00000248050, ENSG00000248288, ENSG00000248682, ENSG00000248996, ENSG00000249069, ENSG00000249249, ENSG00000249333, ENSG00000249372, ENSG00000249406, ENSG00000249590, ENSG00000249673,
ENSG00000250091, ENSG00000250129, ENSG00000250346, ENSG00000250362, ENSG00000250727, ENSG00000250770, ENSG00000250900, ENSG00000251003, ENSG00000251151, ENSG00000251301, ENSG00000251445, ENSG00000252139, ENSG00000252284, ENSG00000253120, ENSG00000253125, ENSG00000253173, ENSG00000253227, ENSG00000253234, ENSG00000253242, ENSG00000253258, ENSG00000253590, ENSG00000253603, ENSG00000253666, ENSG00000253695, ENSG00000253794,
ENSG00000253823, ENSG00000253981, ENSG00000254275, ENSG00000254308, ENSG00000254554, ENSG00000254699, ENSG00000254732, ENSG00000254791, ENSG00000254842, ENSG00000254979, ENSG00000254992, ENSG00000255073, ENSG00000255159, ENSG00000255234, ENSG00000255270, ENSG00000255400, ENSG00000255443, ENSG00000255663, ENSG00000255951, ENSG00000255968, ENSG00000256007, ENSG00000256028, ENSG00000256128, ENSG00000256196, ENSG00000256464,
ENSG00000256514, ENSG00000256540, ENSG00000256678, ENSG00000256681, ENSG00000256950, ENSG00000257065, ENSG00000257097, ENSG00000257155, ENSG00000257221, ENSG00000257345, ENSG00000257433, ENSG00000257497, ENSG00000257818, ENSG00000257924, ENSG00000258086, ENSG00000258101, ENSG00000258404, ENSG00000258529, ENSG00000258542, ENSG00000258623, ENSG00000258793, ENSG00000258999, ENSG00000259080, ENSG00000259242, ENSG00000259265,
ENSG00000259269, ENSG00000259354, ENSG00000259425, ENSG00000259562, ENSG00000259609, ENSG00000259709, ENSG00000259712, ENSG00000259755, ENSG00000259856, ENSG00000260156, ENSG00000260219, ENSG00000260350, ENSG00000260441, ENSG00000260488, ENSG00000260706, ENSG00000260899, ENSG00000260924, ENSG00000261045, ENSG00000261067, ENSG00000261071, ENSG00000261227, ENSG00000261423, ENSG00000261471, ENSG00000261635, ENSG00000261717,
ENSG00000261761, ENSG00000262001, ENSG00000262097, ENSG00000262147, ENSG00000262879, ENSG00000263017, ENSG00000263370, ENSG00000263682, ENSG00000263709, ENSG00000263884, ENSG00000264057, ENSG00000264527, ENSG00000266304, ENSG00000266373, ENSG00000266575, ENSG00000266913, ENSG00000266959, ENSG00000266960, ENSG00000267199, ENSG00000267317, ENSG00000267322, ENSG00000267333, ENSG00000267452, ENSG00000267517, ENSG00000267582,
ENSG00000267597, ENSG00000267598, ENSG00000267737, ENSG00000267764, ENSG00000267990, ENSG00000268581, ENSG00000268750, ENSG00000268957, ENSG00000269181, ENSG00000269460, ENSG00000269580, ENSG00000270069, ENSG00000270136, ENSG00000270330, ENSG00000270354, ENSG00000270578, ENSG00000270673, ENSG00000270781, ENSG00000270808, ENSG00000270811, ENSG00000270874, ENSG00000270917, ENSG00000271361, ENSG00000271680, ENSG00000271741,
ENSG00000271980, ENSG00000272277, ENSG00000272524, ENSG00000272556, ENSG00000272645, ENSG00000272894, ENSG00000273015, ENSG00000273049, ENSG00000273179, ENSG00000273184, ENSG00000273272, ENSG00000273331, ENSG00000273536, ENSG00000273537, ENSG00000273571, ENSG00000273596, ENSG00000273654, ENSG00000273712, ENSG00000273812, ENSG00000274664, ENSG00000274823, ENSG00000275103, ENSG00000275372, ENSG00000275406, ENSG00000276680,
ENSG00000277427, ENSG00000277444, ENSG00000277509, ENSG00000278050, ENSG00000278083, ENSG00000278144, ENSG00000278324, ENSG00000278400, ENSG00000278513, ENSG00000278953, ENSG00000278962, ENSG00000278973, ENSG00000279086, ENSG00000279093, ENSG00000279144, ENSG00000279161, ENSG00000279164, ENSG00000279259, ENSG00000279362, ENSG00000279363, ENSG00000279368, ENSG00000279431, ENSG00000279450, ENSG00000279489, ENSG00000279590,
ENSG00000279699, ENSG00000279758, ENSG00000279824, ENSG00000280050, ENSG00000280129, ENSG00000280139, ENSG00000280233, ENSG00000280265, ENSG00000280326, ENSG00000282682, ENSG00000282718, ENSG00000283155, ENSG00000283234, ENSG00000283299, ENSG00000283451, ENTPD6, ENTR1, EPAS1, EPB41, EPB41L1, EPCIP-AS1, EPHA1-AS1, EPHA2, EPN1, EPN3,
EPS15L1, EPS8L1, EPS8L2, ERAP2, ERBB3, ERC1, ERCC1, ERCC4, ERI1, ERMAP, ERVE-5, ERVH48-1, ESRRA, ESS2, ESYT1, ESYT2, ETNK1, ETNK1-DT, ETNK2, ETS1, ETV2, ETV6, EVA1C, EVC, EVI2A,
EVI2B, EVI5, EVL, EXD1, EXD3, EXO1, EXOC3L1, EXOC7, EXTL3, EYA1, F2RL2, F3, FAAP100, FAAP20, FABP3, FABP5P5, FABP6, FADD, FAF1, FAH, FAM131A, FAM131B-AS2, FAM13A, FAM174C, FAM180A,
FAM193A, FAM204A, FAM20C, FAM227B, FAM3C, FAM87B, FAM8A1, FANCA, FANCI, FANK1, FANK1-AS1, FAR1, FARS2-AS2, FASTKD3, FAXDC2, FBLN2, FBN1, FBRS, FBXL13, FBXL2, FBXO15, FBXO24, FBXO27, FBXO3, FBXO38,
FBXO39, FBXO5, FBXO7, FCGR2A, FCRLA, FCRLB, FCSK, FDXACB1, FDXR, FEM1A, FER, FER1L4, FERMT3, FEZ2, FGD2, FGF1, FGF5, FGGY, FH, FHAD1, FHIP1B, FHIP2B, FHL2, FHL3, FJX1,
FKBP15, FKBP1A, FKBP2, FKBP8, FKBPL, FLI1, FLNB, FLNC, FLVCR2, FMC1, FMC1-LUC7L2, FMO4, FN1, FNBP1, FNIP2, FO704657.1, FOCAD-AS1, FOLR1, FOSB, FOSL1, FOSL2, FOXJ3, FOXK2, FOXN2, FOXN3,
FOXP1, FRG1HP, FRMD3, FRY, FSD1, FTSJ3, FUBP3, FUNDC2, FXYD2, FXYD5, FXYD6, FYRD1, G6PC3, GAB3, GABARAPL1, GABPB1, GABPB2, GADD45A, GADD45B, GAL, GALE, GALK2, GALNS, GALNT11, GALNT12,
GALNT18-AS1, GALNT2, GAPDH, GAPLINC, GARS1, GAS5, GAS7, GATA2, GATA3, GATA3-AS1, GATAD2A, GATAD2B, GATB, GBA1, GBE1, GBP2, GCLM, GCN1, GCNT2, GCNT2P1, GDF15, GDF9, GDPD3, GDPD4, GDPGP1,
GEM, GEMIN8, GIGYF1, GIGYF2, GIHCG, GINM1, GINS4, GIPR, GIRGL, GJB2, GLB1, GLB1L2, GLDN, GLG1, GLI3, GLIPR1, GMCL1, GMDS, GMEB1, GMNN, GNA15-DT, GNAI2, GNAI3, GNAZ, GNB1L,
GNB5, GNG12-AS1, GNG4, GNG5, GNGT2, GNPAT, GNPDA1, GOLGA6L2, GOLPH3L, GON4L, GOSR1, GPAA1, GPAT3, GPBAR1, GPBP1, GPD2, GPER1, GPHRA, GPHRB, GPI, GPN1, GPNMB, GPR107, GPR108, GPR132,
GPR161, GPR183, GPR3, GPR39, GPR85, GPRC5C, GPSM1, GPX5, GRAMD2B, GRAMD4, GRAP2, GREB1, GRHPR, GRID1-AS2, GRIK1-AS3, GRIP2, GRM8, GRSF1, GSAP, GSE1, GSTO1, GTF2B, GTF2F2, GTF2H1, GTF2H4
